# regulation of carbohydrate utilization

Organism: Homo sapiens
Source: Gene Ontology annotations
Aspect: biological process
Evidence codes: IDA direct assay

Any process that modulates the frequency, rate or extent of carbohydrate utilization.

Genes annotated directly (1):
- MT-RNR1 (mitochondrially encoded 12S RNA): involved in, IDA PMID:25738459

Identifier: GO:0043610
Parent terms: is a regulation of response to nutrient levels
Regulates: regulates carbohydrate utilization
